# Mesenchymal progenitor cell, Bone marrow

Organism: Homo sapiens
Source: CellMarker 2.0
Tissue: Bone marrow
Condition: normal

Marker genes (1):
- MCAM (melanoma cell adhesion molecule): reported as CD146; experiment (PMID 23766770)

Cell Ontology: CL:0000134
Papers: Prospective isolation of murine and human bone marrow mesenchymal stem cells based on surface markers. Stem cells international 2013 (PMID 23766770)
